Gene set: Agnosia
Species: Homo sapiens
Database: Enrichr library Rare Diseases AutoRIF Gene Lists
Set type: genes associated with a disease
Resource: https://amp.pharm.mssm.edu/geneshot/

Genes (126):
- ABO (ABO, alpha 1-3-N-acetylgalactosaminyltransferase and alpha 1-3-galactosyltransferase)
- ABR (ABR activator of RhoGEF and GTPase)
- ACE (angiotensin I converting enzyme)
- ADM (adrenomedullin)
- ADO (2-aminoethanethiol dioxygenase)
- AIDA (axin interactor, dorsalization associated)
- ANG (angiogenin)
- APC (APC regulator of Wnt signaling pathway)
- APOE (apolipoprotein E)
- APP (amyloid beta precursor protein)
- ARC (activity regulated cytoskeleton associated protein)
- ASL (argininosuccinate lyase)
- BAD (BCL2 associated agonist of cell death)
- BCR (BCR activator of RhoGEF and GTPase)
- BDNF (brain derived neurotrophic factor)
- BID (BH3 interacting domain death agonist)
- BSN (bassoon presynaptic cytomatrix protein)
- C3 (complement C3)
- C5 (complement C5)
- C6 (complement C6)
- CA1 (carbonic anhydrase 1)
- CA3 (carbonic anhydrase 3)
- CAD (carbamoyl-phosphate synthetase 2, aspartate transcarbamylase, and dihydroorotase)
- CARS1 (cysteinyl-tRNA synthetase 1)
- CASP3 (caspase 3)
- CAST (calpastatin)
- CBLIF (cobalamin binding intrinsic factor)
- CBS (cystathionine beta-synthase)
- CD4 (CD4 molecule)
- CHIA (chitinase acidic)
- CIT (citron rho-interacting serine/threonine kinase)
- COIL (coilin)
- CPM (carboxypeptidase M)
- CRP (C-reactive protein)
- CSK (C-terminal Src kinase)
- DENND2B (DENN domain containing 2B)
- DTNBP1 (dystrobrevin binding protein 1)
- ECD (ecdysoneless cell cycle regulator)
- ELL (elongation factor for RNA polymerase II)
- EPCAM (epithelial cell adhesion molecule)
- EPHB2 (EPH receptor B2)
- ERG (ETS transcription factor ERG)
- EVC (EvC ciliary complex subunit 1)
- F10 (coagulation factor X)
- F2 (coagulation factor II, thrombin)
- F3 (coagulation factor III, tissue factor)
- FAS (Fas cell surface death receptor)
- FAU (FAU ubiquitin like and ribosomal protein S30 fusion)
- FER (FER tyrosine kinase)
- FES (FES proto-oncogene, tyrosine kinase)
- FGA (fibrinogen alpha chain)
- FH (fumarate hydratase)
- FOS (Fos proto-oncogene, AP-1 transcription factor subunit)
- FUS (FUS DNA/RNA binding protein)
- GAN (gigaxonin)
- GK (glycerol kinase)
- GLA (galactosidase alpha)
- GRIN2A (glutamate ionotropic receptor NMDA type subunit 2A)
- GRM5 (glutamate metabotropic receptor 5)
- GRN (granulin precursor)
- GSS (glutathione synthetase)
- GTF2I (general transcription factor IIi)
- GTF2IRD1 (GTF2I repeat domain containing 1)
- GTF2IRD2 (GTF2I repeat domain containing 2)
- GUSB (glucuronidase beta)
- HIRA (histone cell cycle regulator)
- HP (haptoglobin)
- IDE (insulin degrading enzyme)
- INHA (inhibin subunit alpha)
- INS (insulin)
- KIT (KIT proto-oncogene, receptor tyrosine kinase)
- KL (klotho)
- KY (kyphoscoliosis peptidase)
- LAT (linker for activation of T cells)
- LIMK1 (LIM domain kinase 1)
- LOX (lysyl oxidase)
- LPA (lipoprotein(a))
- LSR (lipolysis stimulated lipoprotein receptor)
- MAK (male germ cell associated kinase)
- MAL (mal, T cell differentiation protein (MAL blood group))
- MALL (mal, T cell differentiation protein like)
- MAPT (microtubule associated protein tau)
- MARS1 (methionyl-tRNA synthetase 1)
- MGA (MAX dimerization protein MGA)
- MPG (N-methylpurine DNA glycosylase)
- MSC (musculin)
- MT-ND3 (mitochondrially encoded NADH dehydrogenase 3)
- NES (nestin)
- NID2 (nidogen 2)
- NPS (neuropeptide S)
- NRL (neural retina leucine zipper)
- NSF (N-ethylmaleimide sensitive factor, vesicle fusing ATPase)
- NUCLEOLIN (nucleolin multifunctional protein)
- NUMB (NUMB endocytic adaptor protein)
- OMP (olfactory marker protein)
- OXTR (oxytocin receptor)
- PALM (paralemmin)
- PGD (phosphogluconate dehydrogenase)
- PIGA (phosphatidylinositol glycan anchor biosynthesis class A)
- PML (PML nuclear body scaffold)
- POLE (DNA polymerase epsilon, catalytic subunit)
- POMC (proopiomelanocortin)
- PRKN (parkin RBR E3 ubiquitin protein ligase)
- PRNP (prion protein (Kanno blood group))
- PSD (pleckstrin and Sec7 domain containing)
- PSEN1 (presenilin 1)
- PSEN2 (presenilin 2)
- RAN (RAN, member RAS oncogene family)
- RELN (reelin)
- REN (renin)
- RHD (Rh blood group D antigen)
- RHO (rhodopsin)
- RIDA (reactive intermediate imine deaminase A)
- SACS (sacsin molecular chaperone)
- SCD (stearoyl-CoA desaturase)
- SCT (secretin)
- STAR (steroidogenic acute regulatory protein)
- STRADA (STE20 related adaptor alpha)
- STS (steroid sulfatase)
- TAGAP (T cell activation RhoGTPase activating protein)
- TG (thyroglobulin)
- TNF (tumor necrosis factor)
- TTPA (alpha tocopherol transfer protein)
- UBC (ubiquitin C)
- VIM (vimentin)
- VIP (vasoactive intestinal peptide)
